Retinal Cone Dystrophy
Homo sapiens, Harmonizome dataset DisGeNET Gene-Disease Associations

Link: https://www.disgenet.org/browser/0/1/0/C1835897
Set type: disease
Association: gene-disease associations curated from genetic association studies
Measurement: genetic association by data aggregation from genome-wide association and other genetic association studies

Genes (12):
- BEST1 (bestrophin 1)
- CACNA2D4 (calcium voltage-gated channel auxiliary subunit alpha2delta 4)
- DLG4 (discs large MAGUK scaffold protein 4)
- GNAT2 (G protein subunit alpha transducin 2)
- GUCA1A (guanylate cyclase activator 1A)
- GUCA2A (guanylate cyclase activator 2A)
- GUCY2D (guanylate cyclase 2D, retinal)
- KCNV2 (potassium voltage-gated channel modifier subfamily V member 2)
- PDE6H (phosphodiesterase 6H)
- PITPNM3 (PITPNM family member 3)
- PTK2B (protein tyrosine kinase 2 beta)
- PUM3 (pumilio RNA binding family member 3)
